Organism: Rattus norvegicus
Source: miEAA, GO Annotations indirect mature

microRNAs (5):
rno-miR-181a-5p, rno-miR-30a-5p, rno-miR-30b-5p, rno-miR-30c-5p, rno-miR-34a-5p

microRNA set: embryo development ending in birth or egg hatching (GO:0009792)
